Organism: Drosophila melanogaster
Source: Gene Ontology annotations
Aspect: molecular function
Evidence codes: IBA biological aspect of ancestor; IDA direct assay; IEA electronic annotation; IKR key residues; ISS sequence or structural similarity; TAS traceable author statement

Genes annotated directly (7):
- dod (dodo): enables, IEA; IBA; ISS PMID:8552658
- Cyp1 (Cyclophilin 1): enables, IEA; IBA; ISS PMID:1707759
- CG14715 (uncharacterized protein): enables, IEA; ISS; IBA
- ninaA (neither inactivation nor afterpotential A): enables, TAS PMID:1913822; TAS PMID:8570597; IEA; IBA
- Fkbp12 (FK506-binding protein 12kD): enables, IEA; ISS; IBA
- CG32845 (uncharacterized protein): enables, IEA; ISS; IBA
- Moca-cyp (Moca-cyp): enables, IDA PMID:12154086; IEA; IBA

Genes annotated directly: enables, IEA (9):
CG10907 CG11858 CG1847 CG30350 CG32236 CG5808 CG7747 shu zda

Genes annotated directly: enables, IEA; IBA (17):
- CG2104 (uncharacterized protein)
- Fkbp14 (FK506-binding protein 14)
- CG8509 (uncharacterized protein)
- CG3492 (uncharacterized protein)
- CG7768 (uncharacterized protein)
- Fkbp39 (FK506-binding protein 39kD)
- Ptpa (Phosphotyrosyl phosphatase activator)
- CG5071 (uncharacterized protein)
- CG3511 (uncharacterized protein)
- CG11777 (uncharacterized protein)
- Cypl (Cyclophilin-like)
- CG15767 (uncharacterized protein)
- Cyp40 (Cyclophilin 40)
- Fkbp59 (FK506-binding protein 59kD)
- CG17266 (uncharacterized protein)
- cyp33 (cyclophilin-33)
- CG2852 (uncharacterized protein)

Shown not to apply (1):
- Bdbt (Bride of doubletime): enables, IKR PMID:24210908

GO term: peptidyl-prolyl cis-trans isomerase activity
Catalysis of the reaction: peptidyl-proline (omega=180) = peptidyl-proline (omega=0).
Identifier: GO:0003755
Synonyms: cis-trans proline isomerase activity
Parent terms: is a cis-trans isomerase activity; is a catalytic activity, acting on a protein
